Phenotype: syndactyly
Species: Mus musculus
Database: Mouse Genome Informatics, Mammalian Phenotype annotations of single-gene genotypes
Description: any degree of webbing or fusion of the digits, may involve only soft tissues or also can include bone
Identifier: MP:0000564
Parent terms: is a abnormal digit morphology
Child terms with annotated genes: interdigital webbing (16); polysyndactyly (21); fused phalanges (20); forelimb syndactyly (1); hindlimb syndactyly (1)

Genes whose perturbation gives this phenotype (114):
- Adamts20 (ADAM metallopeptidase with thrombospondin type 1 motif 20): Adamts20<bt-Bei1>/Adamts20<bt-Bei1> PMID:19922873
- Adamts5 (ADAM metallopeptidase with thrombospondin type 1 motif 5): Adamts5<tm1Dgen>/Adamts5<tm1Dgen> PMID:19922873
- Aft (abnormal feet and tail): Aft/Aft<+>; Aft/Aft<+> PMID:12514744
- Aktip (AKT interacting protein): Fts/Fts<+> PMID:7956835
- Asph (aspartate-beta-hydroxylase): Asph<tm1Jed>/Asph<tm1Jed> PMID:11773073
- b2b1470Clo: b2b1470Clo/b2b1470Clo
- b2b1594Clo: b2b1594Clo/b2b1594Clo
- b2b2025.2Clo: b2b2025.2Clo/b2b2025.2Clo
- b2b2025Clo: b2b2025Clo/b2b2025Clo
- b2b2736.2Clo: b2b2736.2Clo/b2b2736.2Clo
- b2b2736Clo: b2b2736Clo/b2b2736Clo
- b2b2966Clo: b2b2966Clo/b2b2966Clo
- b2b3077.2Clo: b2b3077.2Clo/b2b3077.2Clo
- b2b3077Clo: b2b3077Clo/b2b3077Clo
- B3glct (beta-3-glucosyltransferase): B3glct<tm1b(KOMP)Wtsi>/B3glct<tm1b(KOMP)Wtsi> PMID:31600785
- Bhlha9 (basic helix-loop-helix family, member a9): Bhlha9<tm1Nba>/Bhlha9<tm1Nba> PMID:24852374
- Chuk (conserved helix-loop-helix ubiquitous kinase): Chuk<tm1Mka>/Chuk<tm1Mka> PMID:10195896
- Col1a1 (collagen, type I, alpha 1): Col1a1<tm1(hs1473-PITX1)Smun>/Col1a1<+> PMID:23022097
- Crim1 (cysteine rich transmembrane BMP regulator 1): Crim1<Gt(KST264)Byg>/Crim1<Gt(KST264)Byg> PMID:17106887; Crim1<tm1.1Dpen>/Crim1<tm1.1Dpen> PMID:22511315; Crim1<em1(IMPC)Wtsi>/Crim1<em1(IMPC)Wtsi>
- Cyp51 (cytochrome P450, family 51): Cyp51<tm1.1Bfro>/Cyp51<tm1.1Bfro> PMID:21705796
- Dad1 (defender against cell death 1): Dad1<tm1Kni>/Dad1<+> PMID:10336695
- dblr: dblr/dblr PMID:12648495
- dde: dde/dde
- Dh (dominant hemimelia): Dh/Dh; Dh/Dh<+> PMID:14444358
- Dhcr7 (7-dehydrocholesterol reductase): Dhcr7<tm1Fdp>/Dhcr7<tm2Fdp> PMID:16446309
- Dkk1 (dickkopf WNT signaling pathway inhibitor 1): Dkk1<tm1Lmgd>/Dkk1<tm1Lmgd> PMID:11702953
- Dlx5 (distal-less homeobox 5): Dlx5/Dlx6<tm1Levi>/Dlx5/Dlx6<tm1Levi> PMID:12112878
- Dlx6 (distal-less homeobox 6): Dlx5/Dlx6<tm1Levi>/Dlx5/Dlx6<tm1Levi> PMID:12112878
- Dync2h1 (dynein cytoplasmic 2 heavy chain 1): Dync2h1<b2b414Clo>/Dync2h1<b2b414Clo>
- En1 (engrailed 1): En1<tm1Alj>/En1<tm1Alj> PMID:7925010; En1<tm4(en)Alj>/En1<tm4(en)Alj> PMID:9778510; En1<tm5(en)Alj>/En1<tm5(en)Alj> PMID:9778510; 2 more
- Fbn2 (fibrillin 2): Fbn2<fp-2J>/Fbn2<fp-2J>; Fbn2<fp-3J>/Fbn2<fp-3J> PMID:10700192; Fbn2<fp>/Fbn2<fp> PMID:20161761; 6 more
- Fgf8 (fibroblast growth factor 8): Fgf8<tm1.1Mrt>/Fgf8<tm1.2Mrt> PMID:9462741
- Fgfr1 (fibroblast growth factor receptor 1): Fgfr1<tm2Jrt>/Fgfr1<tm2Jrt> PMID:9694798; Fgfr1<tm1Jrt>/Fgfr1<tm2Jrt> PMID:9694798
- Fgfr2 (fibroblast growth factor receptor 2): Fgfr2<tm3.1Cxd>/Fgfr2<+> PMID:18242159
- fh (fetal hematoma): fh/fh PMID:405279
- Fmn1 (formin 1): Fmn1<ld-3J>/Fmn1<ld-3J>; Fmn1<tm1.1Zllr>/Fmn1<tm1.1Zllr> PMID:15198975; Fmn1<ld-TgHD>/Fmn1<ld-TgHD> PMID:2997621; 2 more
- Fras1 (Fraser extracellular matrix complex subunit 1): Fras1<bl>/Fras1<bl> PMID:12766769; Fras1<tm1Chpk>/Fras1<tm1Chpk> PMID:12766770; Fras1<rdf>/Fras1<rdf> PMID:26813283
- Frem1 (Fras1 related extracellular matrix protein 1): Frem1<tm1Ksek>/Frem1<tm1Ksek> PMID:16880404; Frem1<bat>/Frem1<bat> PMID:15345741
- Frem2 (Fras1 related extracellular matrix protein 2): Frem2<my-Ucl>/Frem2<my-Ucl> PMID:15838507; Frem2<my-F11>/Frem2<my-F11> PMID:16087869; Frem2<ne>/Frem2<ne>; 4 more
- Fuz (fuzzy planar cell polarity protein): Fuz<em1(IMPC)Mbp>/Fuz<em1(IMPC)Mbp>
- Gas1 (growth arrest specific 1): Gas1<tm1Fan>/Gas1<tm1Fan> PMID:12399319; Gas1<tm2Fan>/Gas1<tm2Fan> PMID:17504941
- Gja1 (gap junction protein, alpha 1): Gja1<M1Jrt>/Gja1<+> PMID:16155213; Gja1<tm3Gfi>/Gja1<+> PMID:18077386
- Gli3 (GLI-Kruppel family member GLI3): Gli3<Xt-J>/Gli3<Xt-J> PMID:8387379; Gli3<tm1Urt>/Gli3<tm1Urt> PMID:11978771; Gli3<Xt-3H>/Gli3<+> PMID:5806166; 1 more
- Grem1 (gremlin 1, DAN family BMP antagonist): Grem1<tm1Rmh>/Grem1<tm1Rmh> PMID:12808456; Grem1<ld>/Grem1<ld>
- Grhl2 (grainyhead like transcription factor 2): Grhl2<m1Nisw>/Grhl2<m1Nisw> PMID:21377456; Grhl2<em1(IMPC)Mbp>/Grhl2<em1(IMPC)Mbp>
- Grip1 (glutamate receptor interacting protein 1): Grip1<tm1Rha>/Grip1<tm1Rha> PMID:14730302; Grip1<eb>/Grip1<eb>
- Gs (greasy): Gs/Gs<+> PMID:2055107
- Haao (3-hydroxyanthranilate 3,4-dioxygenase): Haao<em1Dunw>/Haao<em1Dunw> PMID:28792876
- Hoxa13 (homeobox A13): Hoxa13<tm1Jwi>/Hoxa13<+> PMID:15385446; Hoxa13<Hd>/Hoxa13<+>; Hoxa13<tm1.1Mrc>/Hoxa13<tm1.1Mrc> PMID:11684655; 1 more
- Hoxd13 (homeobox D13): Hoxd13<tm1Ddu>/Hoxd13<tm1Ddu> PMID:8106170; Hoxd13<spdh>/Hoxd13<spdh> PMID:9580668; Hoxd13<Dyc>/Hoxd13<Dyc> PMID:19546318
- Irf6 (interferon regulatory factor 6): Irf6<clft1>/Irf6<clft1> PMID:20196077
- Isyna1 (myo-inositol 1-phosphate synthase A1): Isyna1<em1(IMPC)Bay>/Isyna1<em1(IMPC)Bay>
- Jag2 (jagged 2): Jag2<tm1Grid>/Jag2<tm1Grid> PMID:9531541; Jag2<sm>/Jag2<sm>; Jag2<tm2.2Grid>/Jag2<tm2.2Grid> PMID:20533406
- jt (joined toes): jt/jt; jt<Ectr>/jt<Ectr> PMID:5947645
- Kif7 (kinesin family member 7): Kif7<b2b2254Clo>/Kif7<b2b2254Clo>
- Kynu (kynureninase): Kynu<em1Dunw>/Kynu<em1Dunw> PMID:28792876
- Lama5 (laminin, alpha 5): Lama5<tm1Jhm>/Lama5<tm1Jhm> PMID:9852162; Lama5<b2b2966.1Clo>/Lama5<b2b2966.1Clo>
- Lbr (lamin B receptor): Lbr<ic-J>/Lbr<ic-J> PMID:12490533; Lbr<ic-J>/Lbr<ic-J> PMID:17403717
- Lmbr1 (limb region 1): Lmbr1<tm1Kng>/Lmbr1<tm1Kng> PMID:11606546
- Lrp4 (low density lipoprotein receptor-related protein 4): Lrp4<mdig>/Lrp4<mdig>; Lrp4<dan>/Lrp4<dan> PMID:16517118; Lrp4<mdig>/Lrp4<mdig> PMID:16517118; 2 more
- m1Anu: m1Anu/m1Anu PMID:23469164
- Mhdaali031: Mhdaali031/Mhdaali031
- Mhdaali13: Mhdaali13/Mhdaali13<+>
- Mhdaali15: Mhdaali15/Mhdaali15<+>
- Mhdaali7: Mhdaali7/Mhdaali7<+>
- Mirc1: Mirc1<tm1.2Tyj>/Mirc1<tm1.2Tyj> PMID:26029871
- Mp (micropinna microphthalmia): Mp/Mp PMID:24348270
- Mut1704: Mut1704/Mut1704<+>
- Myo10 (myosin X): Myo10<m1J>/Myo10<m1J>; Myo10<m1J>/Myo10<m1J> PMID:29229982; Myo10<tm1a(KOMP)Wtsi>/Myo10<tm1a(KOMP)Wtsi> PMID:29229982; 1 more
- Nos3 (nitric oxide synthase 3, endothelial cell): Nos3<tm1Weo>/Nos3<tm1Weo> PMID:9843834
- Nubp1 (nucleotide binding protein 1): Nubp1<m1Nisw>/Nubp1<m1Nisw> PMID:23028652; Nubp1<m1Nisw>/Nubp1<tm1a(EUCOMM)Wtsi> PMID:23028652
- Os (oligosyndactylism): Os/Os<+>
- Pax1 (paired box 1): Pax1<un-ex>/Pax1<un-ex>
- pc (phocomelic): pc/pc
- Pcdh18 (protocadherin 18): Pcdh18<tm1.1(KOMP)Vlcg>/Pcdh18<tm1.1(KOMP)Vlcg>
- Pcgf3 (polycomb group ring finger 3): Pcgf3<em1(IMPC)Bay>/Pcgf3<em1(IMPC)Bay>
- Pcnt (pericentrin (kendrin)): Pcnt<Gt(RRU388)Byg>/Pcnt<Gt(RRU388)Byg> PMID:25220058
- Pcsk5 (proprotein convertase subtilisin/kexin type 5): Pcsk5<b2b585Clo>/Pcsk5<b2b585Clo>
- Porcn (porcupine O-acyltransferase): Porcn<tm1.2Lcm>/Porcn<tm1.2Lcm> PMID:25451153
- Ptch1 (patched 1): Ptch1<tm1Mps>/Ptch1<+> PMID:9262482; Ptch1<dl>/Ptch1<tm1Mps> PMID:23897749
- Rdh10 (retinol dehydrogenase 10 (all-trans)): Rdh10<tm1.1Ics>/Rdh10<tm1.1Ics> PMID:21930923; Rdh10<tm2Ics>/Rdh10<tm2Ics> PMID:21930923
- Rfng (RFNG O-fucosylpeptide 3-beta-N-acetylglucosaminyltransferase): Rfng<tm2Tfv>/Rfng<tm2Tfv> PMID:10391239
- Rgl1 (ral guanine nucleotide dissociation stimulator,-like 1): Rgl1<em1(IMPC)Mbp>/Rgl1<em1(IMPC)Mbp>
- Rgsc1256: Rgsc1256/Rgsc1256<+>
- rsnd: rsnd<1R>/rsnd<1R>
- Rspo2 (R-spondin 2): Rspo2<tm1Nuv>/Rspo2<tm1Nuv> PMID:17904116
- Sall1 (spalt like transcription factor 1): Sall1<tm1Mrau>/Sall1<tm1Mrau> PMID:12915476
- Sc5d (sterol-C5-desaturase): Sc5d<N224K>/Sc5d<N224K>; Sc5d<b2b3462Clo>/Sc5d<b2b3462Clo>
- Sfn (stratifin): Sfn<Er>/Sfn<Er> PMID:6746880
- Sfrp2 (secreted frizzled-related protein 2): Sfrp2<tm1Aksh>/Sfrp2<tm1Aksh> PMID:16467359; Sfrp2<tm1Ktas>/Sfrp2<tm1Ktas> PMID:18729207; Sfrp2<tm1Ktas>/Sfrp2<+> PMID:18729207; 1 more
- Shh (sonic hedgehog signaling molecule): Shh<Dsh>/Shh<+> PMID:15841179
- Sig (sightless): Sig/Sig
- Skax18: Skax18/Skax18<+>
- Skax19: Skax19/Skax19<+>
- skax22: skax22/skax22
- Skax8: Skax8/Skax8<+>
- Skax9: Skax9/Skax9<+>
- Smoc1 (SPARC related modular calcium binding 1): Smoc1<Tn(sb-lacZ,GFP)IR3.PV384Jtak>/Smoc1<Tn(sb-lacZ,GFP)IR3.PV384Jtak> PMID:21194678; Smoc1<tm1a(EUCOMM)Wtsi>/Smoc1<tm1a(EUCOMM)Wtsi> PMID:21750680; Smoc1<tm1b(EUCOMM)Wtsi>/Smoc1<tm1b(EUCOMM)Wtsi>
- Sndy1: Sndy1<Jrt>/Sndy1<+>
- Snx3 (sorting nexin 3): Snx3<tm1.1(KOMP)Vlcg>/Snx3<tm1.1(KOMP)Vlcg>
- Sp6 (trans-acting transcription factor 6): Sp6<tm1.1Ibmm>/Sp6<tm1.1Ibmm> PMID:18297738
- sy (shaker-with-syndactylism deletion region): sy/sy; sy/sy PMID:11285249
- Tal (talipes): Tal/Tal<+>; Tal/Tal
- Tba: Tba/Tba<+>
- Tcf7 (transcription factor 7, T cell specific): Tcf7<tm1a(EUCOMM)Wtsi>/Tcf7<tm1a(EUCOMM)Wtsi>
- Tmem132a (transmembrane protein 132A): Tmem132a<tm1b(KOMP)Wtsi>/Tmem132a<tm1b(KOMP)Wtsi>
- tmgc17: tmgc17/tmgc17
- Ufde: Ufde/Ufde<+>
- vos: vos/vos
- Wdr11 (WD repeat domain 11): Wdr11<Gt(Ayu21-KBW205)Imeg>/Wdr11<Gt(Ayu21-KBW205)Imeg> PMID:29263200
- Wnt5a (WNT family member 5A): Wnt5a<b2b3077.1Clo>/Wnt5a<b2b3077.1Clo>
- Xtol: Xtol/Xtol<+>
- Zeb1 (zinc finger E-box binding homeobox 1): Zeb1<tm2Yhi>/Zeb1<tm2Yhi> PMID:9389660
- Zfp366 (zinc finger protein 366): Zfp366<b2b2834Clo>/Zfp366<b2b2834Clo>

Further genes annotated to more specific terms (28):
Apaf1, Arl16, Bmpr1b, Cibar1, Cpap, Dbf, Fanci, Fstl1, Gdf5, Hdlk, Ift122, M2.8.3Djba, m8Anu, Mbd4, Pax9, Phgdh, Pitx1, Ps, Rara, Rgsc396, Ripk4, Scube3, Spry4, Tyro3, Vcan,
Wdr35, Wnt7a, Zbtb16
